Gene list: negative regulation of DNA recombination (GO:0045910)
Species: Danio rerio
Database: FishEnrichr library GO Biological Process 2018
Set type: genes annotated to a Gene Ontology biological process

Genes (11):
- rmi2 (RecQ mediated genome instability 2)
- terf2ip (telomeric repeat binding factor 2, interacting protein)
- fbh1 (F-box DNA helicase 1)
- helb (DNA helicase B)
- msh6 (mutS homolog 6 (E. coli))
- rtel1 (regulator of telomere elongation helicase 1)
- parpbp (PARP1 binding protein)
- fancb (FA complementation group B)
- msh2 (mutS homolog 2 (E. coli))
- blm (BLM RecQ like helicase)
- recql5 (RecQ helicase-like 5)
